Disease: Ependymomas
Species: Rattus norvegicus
Database: Rat Genome Database disease ontology annotations
Description: Glioma derived from EPENDYMOGLIAL CELLS that tend to present as malignant intracranial tumors in children and as benign intraspinal neoplasms in adults. It may arise from any level of the ventricular system or central canal of the spinal cord. Intracranial ependymomas most frequently originate in the FOURTH VENTRICLE and histologically are densely cellular tumors which may contain ependymal tubules and perivascular pseudorosettes. Spinal ependymomas are usually benign papillary or myxopapillary tumors. (From DeVita et al., Principles and Practice of Oncology, 5th ed, p2018; Escourolle et al., Manual of Basic Neuropathology, 2nd ed, pp28-9)
Identifier: DOID:9005834
Synonyms: ependymal neoplasm; ependymal tumor; ependymoma
Parent terms: is a high grade glioma
Child terms with annotated genes: subependymal glioma (2); benign ependymoma (2); high grade ependymoma (10)
Evidence codes: ISO sequence orthology

Genes annotated directly (11):
- Acvr1 (activin A receptor type 1): ISO from ClinVar PMID:19085907
- Asxl1 (ASXL transcriptional regulator 1): ISO from ClinVar PMID:20880116
- Bcl7c (BAF chromatin remodeling complex subunit BCL7C): ISO from CTD PMID:26075792
- Ephb2 (Eph receptor B2): ISO from CTD PMID:26075792
- Gdnf (glial cell derived neurotrophic factor): ISO from CTD PMID:19138852
- Igf2 (insulin-like growth factor 2): ISO PMID:18478565
- Rab3a (RAB3A, member RAS oncogene family): ISO from CTD PMID:26075792
- Ret (ret proto-oncogene): ISO from ClinVar PMID:25741868
- Rtbdn (retbindin): ISO from CTD PMID:26075792
- Shc3 (SHC adaptor protein 3): ISO PMID:19748727
- Zfp668 (zinc finger protein 668): ISO from CTD PMID:26075792

Genes annotated directly: ISO from ClinVar (34):
- Adgra2 (adhesion G protein-coupled receptor A2)
- Arhgap32 (Rho GTPase activating protein 32)
- Banp (Btg3 associated nuclear protein)
- Cacng2 (calcium voltage-gated channel auxiliary subunit gamma 2)
- Depdc5 (DEP domain containing 5, GATOR1 subcomplex subunit)
- Glb1 (galactosidase, beta 1)
- Gon4l (gon-4 like)
- Hdac3 (histone deacetylase 3)
- Hsd3b2 (hydroxy-delta-5-steroid dehydrogenase, 3 beta- and steroid delta-isomerase 2)
- Kat6b (lysine acetyltransferase 6B)
- Klhl21 (kelch-like family member 21)
- Kremen2 (kringle containing transmembrane protein 2)
- Lats1 (large tumor suppressor kinase 1)
- Letm1 (leucine zipper and EF-hand containing transmembrane protein 1)
- Map4k3 (mitogen-activated protein kinase kinase kinase kinase 3)
- Men1 (menin 1)
- mt-Nd4 (NADH dehydrogenase 4, mitochondrial)
- Net1 (neuroepithelial cell transforming 1)
- Nf2 (NF2, moesin-ezrin-radixin like (MERLIN) tumor suppressor)
- Otud5 (OTU deubiquitinase 5)
- Patz1 (POZ (BTB) and AT hook containing zinc finger 1)
- Pou3f4 (POU class 3 homeobox 4)
- Setd9-ps1 (SET domain containing, pseudogene 1)
- Sh3tc2 (SH3 domain and tetratricopeptide repeats 2)
- Slc39a11 (solute carrier family 39, member 11)
- Spry3 (sprouty RTK signaling antagonist 3)
- Suv39h1 (SUV39H1 histone lysine methyltransferase)
- Suv39h1-ps1 (SUV39H1 histone lysine methyltransferase, pseudogene 1)
- Syne1 (spectrin repeat containing nuclear envelope protein 1)
- Tasor (transcription activation suppressor)
- Traf3 (Tnf receptor-associated factor 3)
- Trpm1 (transient receptor potential cation channel, subfamily M, member 1)
- Txnrd2 (thioredoxin reductase 2)
- Vbp1 (VHL binding protein 1)

Further genes annotated to more specific terms (10):
- Bcor (BCL6 co-repressor)
- Cacna1a (calcium voltage-gated channel subunit alpha1 A)
- Chd6 (chromodomain helicase DNA binding protein 6)
- Ezhip (EZH inhibitory protein)
- Kmt2c (lysine methyltransferase 2C)
- Kmt2d (lysine methyltransferase 2D)
- Runx1 (RUNX family transcription factor 1)
- Smc1a (structural maintenance of chromosomes 1A)
- Tsc2 (TSC complex subunit 2)
- U2af1 (U2 small nuclear RNA auxiliary factor 1)
